chitin deacetylase activity
Drosophila melanogaster, Gene Ontology annotations

Catalysis of the reaction: chitin + H2O = chitosan + acetate.

Identifier: GO:0004099
Parent terms: is a hydrolase activity, acting on carbon-nitrogen (but not peptide) bonds, in linear amides; is a deacetylase activity
Aspect: molecular function
Evidence codes: IBA biological aspect of ancestor; IEA electronic annotation; IKR key residues; IMP mutant phenotype; ISS sequence or structural similarity

Genes annotated directly (4):
- Cda9 (Chitin deacetylase-like 9): enables, IEA; ISS
- serp (serpentine): enables, IMP PMID:16431370; IMP PMID:31108167; IEA; IBA
- Cda5 (Chitin deacetylase-like 5): enables, IEA; ISS
- ChLD3 (Chitin and LDLR binding deacetylase 3): enables, IEA; ISS

Shown not to apply (2):
- Cda4 (Chitin deacetylase-like 4): enables, IKR PMID:18342249
- verm (vermiform): enables, IKR PMID:18342249
